Organism: Homo sapiens
Source: DSigDB
Evidence: PubChem bioassay activity

Targets (1):
- PTBP1 (polypyrimidine tract binding protein 1)

Compound: 1H-Indole-3-carboxylic acid, 8-methyl-8-azabicyclo[3.2.1]oct-3-yl ester
